GOMF_MOLECULAR_FUNCTION_INHIBITOR_ACTIVITY
Homo sapiens, MSigDB 2026.2.Hs, GO molecular function

molecular function inhibitor activity

Exact source: GO:0140678

Members (622):
CEP43, PTEN, ANKLE2, PRKCH, PPP1R2B, ID1, NGF, SLIT2, WFDC6, WFIKKN1, PRPSAP1, PIAS3, PAK1IP1, PPP1R14D, DEPTOR, KAT2B, MICOS10-NBL1, MCRS1, CER1, FKBP1B, BEX3, NCK1, CARD16, ATP5IF1, SRI,
TRAPPC2B, PPP1R16B, OTUB1, CST6, TESK1, RPL5, TSC22D3, LRRK2, GBP2, YWHAE, TIMP4, RECK, DYNLL1, NOTCH1, SPINK4, PXDN, RHOH, ARHGAP5-AS1, ENSA, PPP1R14B, TAF1, ABCE1, PPP1R12A, PCSK5, PRKACB,
THBS1, ANOS1, NLRX1, RPS7, HYAL2, IGFBP2, CST11, SERPINB11, QARS1, AGTR2, UCN, CCL5, WFDC8, PSENEN, STYX, UBE3D, PDE6H, PPP1R14C, BST2, PJA2, SERPINI1, ITIH1, WDTC1, NFKBIA, EGLN1,
LY6E, CAST, TESC, SPRY3, MAPK7, ITPR1, SERPINB8, GLMN, TEN1, TMEFF1, PPP1R14A, IPO5, PPP1R8, DUSP19, NHERF4, ANP32E, LY6G6D, CALM1, ANKRD42, MRLN, SPINT2, CST4, HSPA5, USP10, SERPINA11,
DACT1, WNK4, LAMP2, SERPINA9, IBTK, CCAR2, PTN, NOLC1, CDKN2A, TNNI3, PTTG1, DKKL1, WWP2, SPINK7, FKBP1A, BIRC8, TSC1, SCN3B, LYAR, PKIG, PRKAR1B, SERPINB13, NLRP7, APBA3, SERPINB10,
ADH7, USP14, C1QBP, CRHBP, SPRED2, ANXA5, STK39, SPOCK1, ITIH4, SNCA, TAOK3, BRAT1, DTX3L, SOST, CDKN1C, PPP1R1A, LAMP1, SPINK9, RASA1, RPL11, IL1RN, ETFRF1, PCSK1N, SERPINA1, PKIB,
C1QTNF5, CST9LP1, GSKIP, SERPINA2, ANXA2P2, UGT1A1, GPRC5B, SLURP2, NPM1, PDE6D, PPP1R1B, HSPB1, PARVA, PZP, TFDP3, SPP2, FBXO43, NLRC3, PABIR1, RSC1A1, PACERR, SERPINE2, PREX1, PRNP, OAZ1,
SMR3A, URI1, DKK2, FBXO5, PPME1, NFIB, MICU1, PTP4A2, PIAS4, SERPINB6, CDKN2C, APLP2, ESR2, PAPLN, CDK5, MBIP, STOM, PPP1R9B, CST7, LXN, PINX1, TRIB3, CFTR, BAG5, GSTP1,
PRR3, SCG5, BEX1, NEAT1, BOD1, ITIH6, ANXA1, LTF, SLN, SMAD7, PPP5C, CDKN1A, CST9L, POT1, LY6H, LRRC32, CPEB2, PPP4R4, CIP2A, SPOP, HOTTIP, PHPT1, LRP6, RACK1, U2AF2,
IQGAP2, CPAMD8, C3, GPS1, CST3, HSPBP1, SAG, PPP1R2P1, RPS20, SERPINF1, STYXL1, SMAD5-AS1, MAPK8IP1, CP, COL6A3, SERPINA5, SH3BP5, UGT1A6, AKT1, SERPINH1, CSN2, PARP9, KCNMB2, OAZ2, GAPDH,
CTNNBIP1, DDAH1, ANKRD36C, MAPT, SPINK1, UVSSA, DGKI, COL28A1, PPP1R26, SPINT4, ID3, SUPT4H1, UGT1A8, PLN, PIAS1, SERPINA10, RPL23, CRB2, CDKN2D, PKD2, SSPOP, RNH1, WFDC1, LEF1, SKI,
WFDC2, CRY2, HSP90B1, PASD1, HEXIM1, MYOZ1, ZNF451, HSPA1A, PPP1R12C, SNCB, DNAJB1, UGT1A4, PPEF2, GMPPA, SERPINB2, C4A, GRM7, C3P1, TMBIM6, FAF2, ANGPTL4, WFDC10B, SORL1, C4B, OAZ3,
NELFB, BIRC7, NELFCD, TFAP2A, UGT1A7, NBL1, KCNAB1, COXFA4L2, CHMP3, UCHL5, CAV1, OIP5-AS1, NEDD4, SERPINA6, APOC1, SNIP1, IFIT1, UMODL1, XIAP, PPP1R11, THRSP, PDC, ANXA3, REG1A, PPP1R17,
PRPSAP2, CALM3, ARPP19, PABIR3, SPINK2, SLC4A1AP, TRIB1, PI3, ASIP, SERPINA12, ATAD3A, GREM1, CST8, LRPAP1, LINC-ROR, PIF1, TIMP1, INKA1, SMR3B, CLEC12B, TUSC8, PYDC1, RPL37, PKIA, LYPD6,
WFDC9, OSR1, SOCS3, PPP1R2C, A2ML1, TMX1, HRG, PTPRB, YWHAB, SMCR8, PRKAR2A, KCNV1, BEX2, LPA, CIT, LY6S, SERPIND1, SCN1B, SERPINA3, DAXX, LMTK2, SERPINB1, PPIF, PRKAR2B, CST5,
MGAT5, PKD1, MACROH2A1, NFKBIL1, PINLYP, RASIP1, STOML3, CSTA, PRKAG2, IL18BP, LTBP1, FST, TFPI, APOC2, CAMK2D, C5, GPS2, MCUB, ITIH5, YWHAG, NAIP, PDE6G, SERPINB12, PACSIN3, SPRY4,
NRROS, CST2, LYNX1, SERPINA7, DKK3, SERPINB7, TIMP3, KNG1, FNIP2, NELFE, BIN1, HTRA2, APP, HAMP, COL4A3, WFDC3, PSMF1, TXNIP, RARRES1, ECSIT, HDAC6, SPINK6, SPOCK2, PPP1R16A, PTTG2,
DKK4, NCOA2, ANXA4, FRAT1, SOCS1, SERPINC1, SLC30A1, CAMK2N2, ID2, GMFG, PTTG3P, UCHL1, WFDC5, APOA2, BCL2, CDC42SE1, DDX21, CD83, CAPN2, FETUB, ATP2B4, ITPRIP, PABIR2, STX1A, ANXA8,
DUSP22, SERPINI2, AGT, NEDD4L, FURIN, SWSAP1, TCF23, ITIH2, PPP1R10, CABIN1, PRKRIP1, EPPIN, SERPINB3, PPP1R15A, PTPRC, KEAP1, PCYT1A, FNIP1, RENBP, HMSD, ANGPTL3, ADRM1, EZHIP, DNM3OS, HSP90AB1,
UGT1A5, CAV3, MANSC4, DKK1, CDKN2B, LILRB4, DUT, GCHFR, HES6, TFPI2, LIMK1, DNAJC3, PPP2R5A, PPP1R1C, CALM2, FRY, TMC7, OVOS1P, SPRY2, UGT1A3, DDIT3, CD109, APOC3, TIMP2, SIN3A,
SERPINF2, SET, CIB1, SUMF2, LCN1, PARK7, COMMD1, RAB13, SPRED1, CLSTN3, RTKN, ADGRV1, SPRY1, C1QTNF1, GMFB, WFDC11, PRKACA, ID4, STOML1, SPINK5, CAMK2N1, PPP1R12B, ANO9, SERPING1, RCAN1,
SERPINE3, SERPINB9, A2M, CRIM1, KDM5A, CSTL1, NKX3-1, PREX2, CASP3, GSTM2, DUS2, WFDC13, SIRT1, SPINT3, SIMC1, KHDRBS1, FLCN, TNK2, MLDHR, RD3, SERPINB5, HEXIM2, SPOCK3, TAF3, DFFA,
GNAZ, TIPRL, AKT1S1, IGSF1, BRCA2, MIMS1, SLPI, ANXA2, TPRN, PCSK9, RGS2, PIAS2, ARRB1, SPINK14, SFN, ELK1, LGALS3, INCA1, WFDC10A, WFIKKN2, PLA2R1, UGT1A9, GCKR, CTNND1, SPINT1,
SERPINE1, CSTB, KCNE4, NOG, GBP5, MDFI, BSN, INKA2, TRIR, CDKN1B, ACD, AHSG, IL36RN, GPC3, AMBP, NR0B2, UGT1A10, PPP1R2, NLRC5, NELFA, BIRC6, SIRPA, BEX4, AGRP, CABP1,
DUSP3, SUPT5H, ITIH3, GNAI1, PRKACG, SERPINA4, PURA, COL7A1, OPRPN, PRKAR1A, ATP2B1, CST1, LYPD1, RPS15, DAND5, SERPINB4, IQGAP1, TNKS, KCNK2, WFDC12, SMAD6, RPTOR
